CFAP44 (Homo sapiens): relations recorded in curated interaction databases

CFAP44 interacts with CYLD (BioGRID) [PMID 27591049]; GADD45G (IntAct/BioGRID) [PMID 32296183]; GAN (BioGRID) [PMID 26460568]; GBA1 (BioGRID) [PMID 34644545]; H2BC9 (IntAct/BioGRID) [PMID 30021884]; HIF1AN (IntAct/BioGRID) [PMID 26972000]; MSX2 (BioGRID) [PMID 35356984]; RNF123 (BioGRID) [PMID 29676528]; RSL1D1 (IntAct/BioGRID) [PMID 30021884].